Compound: Cdk2 Inhibitor IV, NU6140
Species: Homo sapiens
Database: DSigDB
Evidence: kinase inhibitor profiling, RBC panel

Targets (11):
- AURKA (aurora kinase A): 3.03% of control activity at 0.5uM
- CSF1R (colony stimulating factor 1 receptor): 5.73% of control activity at 0.5uM
- FLT3 (fms related receptor tyrosine kinase 3): 10.33% of control activity at 0.5uM
- JAK2 (Janus kinase 2): 4.21% of control activity at 0.5uM
- JAK3 (Janus kinase 3): 6.39% of control activity at 0.5uM
- LRRK2 (leucine rich repeat kinase 2): 2.21% of control activity at 0.5uM
- MAP3K11 (mitogen-activated protein kinase kinase kinase 11): 5.55% of control activity at 0.5uM
- MAP3K9 (mitogen-activated protein kinase kinase kinase 9): 3.8% of control activity at 0.5uM
- NUAK1 (NUAK family kinase 1): 3.67% of control activity at 0.5uM
- RET (ret proto-oncogene): 7.65% of control activity at 0.5uM
- TYK2 (tyrosine kinase 2): 4.96% of control activity at 0.5uM
